Enteropathy-Associated T-Cell Lymphoma
Homo sapiens, Rat Genome Database disease ontology annotations

A primary peripheral T-cell lymphoma in the gastrointestinal tract, most often in the jejunum, associated with a history of CELIAC DISEASE or other gastrointestinal diseases.

Identifier: DOID:9003745
Synonyms: Enteropathy-Associated T-Cell Lymphomas
Parent terms: is a T-cell non-Hodgkin lymphoma; is a small intestine lymphoma
Evidence codes: EXP inferred from experiment; IAGP association of genotype and phenotype

Genes annotated directly (2):
- SETD2 (SET domain containing 2, histone lysine methyltransferase): IAGP PMID:27600764
- STAT5B (signal transducer and activator of transcription 5B): EXP from CTD PMID:29200404
